Organism: Sus scrofa
Source: Gene Ontology annotations
Aspect: biological process
Evidence codes: IEA electronic annotation; ISS sequence or structural similarity

Genes annotated directly (2):
- MEF2C (myocyte enhancer factor 2C): involved in, ISS
- LRP2 (LDL receptor related protein 2): involved in, IEA; ISS

Genes annotated directly: involved in, IEA (5):
- FOXH1 (forkhead box H1)
- ISL1 (ISL LIM homeobox 1)
- MESP1 (mesoderm posterior bHLH transcription factor 1)
- WNT11 (Wnt family member 11)
- WNT5A (Wnt family member 5A)

GO term: secondary heart field specification
The process that results in the delineation of a specific region of the lateral mesoderm into the area which will form the majority of the mesodermal component of the right ventricle, arterial pole (outflow tract) and venous pole (inflow tract).
Identifier: GO:0003139
Synonyms: second heart field specification; SHF specification
Parent terms: is a heart field specification
